Organism: Drosophila melanogaster
Source: Alliance of Genome Resources curated wild-type expression

Genes expressed here (3):
- robo2 (roundabout 2): (embryonic stage 14, immunohistochemistry) PMID:14651924
- dysf (dysfusion): (embryonic stage 14, immunohistochemistry) PMID:12897136; (embryonic stage 15, immunohistochemistry) PMID:12897136
- aft (adrift): (embryonic stage 13, in situ reporter) PMID:10068643; (embryonic stage 12, in situ reporter) PMID:10068643

Structure: ganglionic tracheal branch primordium
Precursor of the embryonic/larval ganglionic branch. It originates as the region of the posterior trunk lateral branch proximal to the lateral spur that becomes the point of fusion between anterior and posterior lateral trunk branches.
Identifier: FBbt:00005591
Synonyms: embryonic ganglionic branch
Parent terms: is a tracheal branch primordium; is a primary segmental tracheal branch primordium; part of tracheal pit
